Relations of Homo sapiens LINC00470 in MSigDB transcription factor motif sets, through Pathway Commons

LINC00470 has its expression controlled by FOXO4; HMGA1; POU2F1; ZNF384.